GO0051924 regulation of calcium ion transport
Rattus norvegicus, miEAA, miRWalk GO mature

microRNAs (5):
rno-miR-1-3p, rno-miR-15b-5p, rno-miR-16-5p, rno-miR-206-3p, rno-miR-320-3p
